ERG (ETS transcription factor ERG)
Homo sapiens, TransmiR v3, ChIP-seq

Level 1: binding at a predicted promoter (415):
hsa-mir-1255b-1, hsa-mir-584, hsa-mir-6720, hsa-mir-3150b, hsa-mir-100, hsa-mir-6511a-3, hsa-mir-5195, hsa-mir-4494, hsa-mir-10a, hsa-mir-197, hsa-mir-9902-1, hsa-mir-6724-1, hsa-mir-5093, hsa-mir-8067, hsa-mir-3184, hsa-mir-4487, hsa-mir-3159, hsa-mir-4466, hsa-mir-3663, hsa-mir-5691, hsa-mir-4505, hsa-mir-3928, hsa-mir-6071, hsa-mir-3145, hsa-mir-12115,
hsa-mir-371b, hsa-mir-199a-1, hsa-mir-3678, hsa-mir-192, hsa-mir-10523, hsa-mir-6529, hsa-mir-6872, hsa-mir-12114, hsa-mir-4536-1, hsa-mir-4708, hsa-mir-320e, hsa-mir-1911, hsa-mir-7-2, hsa-mir-10401, hsa-mir-3649, hsa-mir-3927, hsa-mir-222, hsa-mir-12128, hsa-mir-410, hsa-mir-6724-4, hsa-mir-34c, hsa-mir-4697, hsa-mir-1206, hsa-mir-3182, hsa-mir-3622b,
hsa-mir-10399, hsa-mir-3913-2, hsa-mir-1260a, hsa-mir-6090, hsa-mir-3186, hsa-mir-4538, hsa-mir-1289-2, hsa-mir-4269, hsa-mir-151b, hsa-mir-4674, hsa-mir-711, hsa-mir-548o, hsa-mir-12126, hsa-mir-5692c-2, hsa-mir-3124, hsa-mir-5004, hsa-mir-4310, hsa-mir-4734, hsa-mir-4284, hsa-mir-4737, hsa-mir-3188, hsa-mir-3180-2, hsa-mir-4496, hsa-mir-4656, hsa-mir-3619,
hsa-mir-4537, hsa-mir-1184-2, hsa-mir-548f-3, hsa-mir-6744, hsa-mir-4670, hsa-mir-3143, hsa-mir-1207, hsa-mir-6134, hsa-mir-12121, hsa-mir-3187, hsa-mir-4682, hsa-mir-4477b, hsa-mir-4471, hsa-mir-5571, hsa-mir-568, hsa-mir-10522, hsa-mir-1179, hsa-mir-4316, hsa-mir-6129, hsa-mir-3920, hsa-mir-633, hsa-mir-3686, hsa-mir-4736, hsa-mir-26a-1, hsa-mir-6505,
hsa-mir-1470, hsa-mir-7159, hsa-mir-338, hsa-let-7b, hsa-mir-4763, hsa-mir-10394, hsa-mir-4530, hsa-mir-3148, hsa-mir-9902-2, hsa-mir-718, hsa-mir-4256, hsa-mir-34b, hsa-mir-133a-2, hsa-mir-3179-2, hsa-mir-657, hsa-mir-146b, hsa-mir-9-1, hsa-mir-4660, hsa-mir-219a-1, hsa-mir-4478, hsa-mir-572, hsa-mir-5584, hsa-mir-3664, hsa-mir-5693, hsa-mir-4683,
hsa-mir-135a-1, hsa-mir-3650, hsa-mir-4425, hsa-mir-596, hsa-mir-1-2, hsa-mir-3665, hsa-mir-4520-2, hsa-mir-181a-2, hsa-mir-4432, hsa-mir-105-2, hsa-mir-5704, hsa-mir-5002, hsa-mir-6841, hsa-mir-3668, hsa-mir-10526, hsa-mir-10396b, hsa-mir-10398, hsa-mir-5703, hsa-mir-1302-3, hsa-mir-3921, hsa-mir-3714, hsa-mir-6076, hsa-mir-4740, hsa-mir-6510, hsa-mir-4752,
hsa-mir-9899, hsa-mir-6083, hsa-mir-563, hsa-mir-3190, hsa-mir-7850, hsa-mir-4796, hsa-mir-663b, hsa-mir-8078, hsa-mir-942, hsa-mir-8076, hsa-mir-34a, hsa-mir-124-3, hsa-mir-129-2, hsa-mir-412, hsa-mir-9986, hsa-mir-1912, hsa-mir-4265, hsa-mir-383, hsa-mir-4520-1, hsa-mir-670, hsa-mir-3167, hsa-mir-429, hsa-mir-4261, hsa-mir-4754, hsa-mir-4322,
hsa-mir-4645, hsa-mir-6859-2, hsa-mir-4746, hsa-mir-4455, hsa-mir-4507, hsa-mir-7704, hsa-mir-6722, hsa-mir-4464, hsa-mir-138-1, hsa-mir-642a, hsa-mir-4276, hsa-mir-4442, hsa-mir-4446, hsa-mir-604, hsa-mir-320b-1, hsa-mir-6073, hsa-mir-3195, hsa-mir-5683, hsa-mir-3180-1, hsa-mir-548z, hsa-mir-7845, hsa-mir-656, hsa-mir-4521, hsa-mir-606, hsa-mir-10397,
hsa-mir-3908, hsa-mir-4794, hsa-mir-4767, hsa-mir-3155b, hsa-mir-9-2, hsa-mir-639, hsa-mir-3945, hsa-mir-1199, hsa-mir-6887, hsa-mir-9851, hsa-mir-8059, hsa-mir-3180-4, hsa-mir-598, hsa-mir-4508, hsa-mir-6131, hsa-mir-767, hsa-mir-511, hsa-mir-6511a-2, hsa-mir-7852, hsa-mir-938, hsa-mir-448, hsa-mir-203b, hsa-mir-3117, hsa-mir-7155, hsa-mir-764,
hsa-mir-651, hsa-mir-497, hsa-mir-541, hsa-mir-1205, hsa-mir-195, hsa-mir-6077, hsa-mir-4290, hsa-mir-3943, hsa-mir-5707, hsa-mir-6716, hsa-mir-12130, hsa-mir-4539, hsa-mir-12122, hsa-mir-3925, hsa-mir-1234, hsa-mir-4536-2, hsa-mir-141, hsa-mir-1843, hsa-mir-3166, hsa-mir-4298, hsa-mir-4757, hsa-mir-3913-1, hsa-mir-4260, hsa-mir-1302-9, hsa-mir-4731,
hsa-mir-378i, hsa-mir-1972-1, hsa-mir-4514, hsa-mir-8065, hsa-mir-3675, hsa-mir-1298, hsa-mir-7156, hsa-mir-3648-1, hsa-mir-3202-2, hsa-mir-3529, hsa-mir-6724-2, hsa-mir-4267, hsa-mir-1225, hsa-mir-944, hsa-mir-2682, hsa-mir-377, hsa-mir-4638, hsa-mir-133a-1, hsa-mir-12136, hsa-mir-10392, hsa-mir-5699, hsa-mir-759, hsa-mir-5590, hsa-mir-4462, hsa-mir-548v,
hsa-mir-8069-2, hsa-mir-3915, hsa-mir-4497, hsa-mir-5087, hsa-mir-3938, hsa-mir-7849, hsa-mir-6068, hsa-mir-6080, hsa-mir-1184-3, hsa-mir-132, hsa-mir-4289, hsa-mir-212, hsa-mir-6089-1, hsa-mir-548am, hsa-mir-1-1, hsa-mir-10525, hsa-mir-200c, hsa-mir-5696, hsa-mir-4513, hsa-mir-1246, hsa-mir-8089, hsa-mir-7112, hsa-mir-3180-5, hsa-mir-6724-3, hsa-mir-4486,
hsa-mir-5188, hsa-mir-5708, hsa-mir-4772, hsa-mir-181b-2, hsa-mir-6796, hsa-mir-4692, hsa-mir-4712, hsa-mir-3199-1, hsa-mir-1184-1, hsa-mir-12135, hsa-mir-4418, hsa-mir-1538, hsa-mir-1302-2, hsa-mir-3648-2, hsa-mir-2116, hsa-mir-8069-1, hsa-mir-6760, hsa-mir-12117, hsa-mir-4492, hsa-mir-935, hsa-mir-4309, hsa-mir-1972-2, hsa-mir-196b, hsa-mir-9903, hsa-mir-561,
hsa-mir-7973-2, hsa-mir-4477a, hsa-mir-370, hsa-mir-5186, hsa-let-7a-3, hsa-mir-105-1, hsa-mir-200a, hsa-mir-10396a, hsa-mir-1302-10, hsa-mir-9983, hsa-mir-3661, hsa-mir-12129, hsa-mir-10395, hsa-mir-3065, hsa-mir-12127, hsa-mir-4304, hsa-mir-6886, hsa-mir-12116, hsa-mir-4270, hsa-mir-11401, hsa-mir-4430, hsa-mir-409, hsa-mir-3180-3, hsa-mir-2114, hsa-mir-548f-1,
hsa-mir-12132, hsa-mir-4488, hsa-mir-200b, hsa-mir-12119, hsa-mir-1285-2, hsa-mir-564, hsa-mir-6782, hsa-mir-548ax, hsa-mir-548f-5, hsa-mir-548h-2, hsa-mir-12125, hsa-mir-221, hsa-mir-3919, hsa-mir-4437, hsa-mir-8052, hsa-mir-12133, hsa-mir-2115, hsa-mir-125b-1, hsa-mir-4699, hsa-mir-9898, hsa-mir-7846, hsa-mir-10400, hsa-mir-4501, hsa-mir-8058, hsa-mir-137,
hsa-mir-1264, hsa-mir-124-1, hsa-mir-194-2, hsa-mir-361, hsa-mir-5680, hsa-mir-204, hsa-mir-4802, hsa-mir-4783, hsa-mir-7-3, hsa-mir-6863, hsa-let-7a-2, hsa-mir-10393, hsa-mir-4522, hsa-mir-3666, hsa-mir-615, hsa-mir-4678, hsa-mir-3179-3, hsa-mir-4300, hsa-mir-4716, hsa-mir-466, hsa-mir-874, hsa-mir-3622a, hsa-mir-139, hsa-mir-5698, hsa-mir-4282,
hsa-mir-128-2, hsa-mir-570, hsa-mir-6770-2, hsa-mir-548ak, hsa-mir-219b, hsa-mir-3934, hsa-mir-11400, hsa-mir-4636, hsa-mir-4710, hsa-mir-5684, hsa-mir-190a, hsa-mir-8485, hsa-mir-12124, hsa-mir-8083, hsa-mir-369

Level 2: binding at a promoter supported by high-throughput data (940):
hsa-mir-7848 hsa-mir-1292 hsa-mir-3941 hsa-mir-4504 hsa-mir-548bb hsa-mir-4459 hsa-mir-486-1 hsa-mir-5689 hsa-mir-635 hsa-mir-6811 hsa-mir-6745 hsa-mir-6768 hsa-mir-6740 hsa-mir-607 hsa-mir-425 hsa-mir-6845 hsa-mir-4782 hsa-mir-1913 hsa-mir-4753 hsa-mir-5000 hsa-mir-4724 hsa-mir-3679 hsa-mir-548u hsa-mir-3940 hsa-mir-548t
hsa-mir-345 hsa-mir-4685 hsa-mir-8055 hsa-mir-6797 hsa-mir-4655 hsa-mir-6506 hsa-mir-6769a hsa-mir-4657 hsa-mir-6879 hsa-mir-4444-1 hsa-let-7d hsa-mir-6813 hsa-mir-941-4 hsa-mir-3161 hsa-mir-644a hsa-mir-7150 hsa-mir-301a hsa-mir-548as hsa-mir-613 hsa-mir-4723 hsa-mir-130a hsa-mir-6821 hsa-mir-3128 hsa-mir-4436b-2 hsa-mir-6874
hsa-mir-4691 hsa-mir-553 hsa-mir-9-3 hsa-mir-548aa-2 hsa-mir-548n hsa-mir-6785 hsa-mir-4672 hsa-mir-548d-1 hsa-mir-605 hsa-mir-6873 hsa-mir-25 hsa-mir-4747 hsa-mir-4751 hsa-mir-6878 hsa-mir-629 hsa-mir-10b hsa-mir-4285 hsa-mir-499a hsa-mir-627 hsa-mir-193b hsa-mir-5091 hsa-mir-4436b-1 hsa-mir-3929 hsa-mir-199a-2 hsa-mir-181c
hsa-mir-23a hsa-mir-4799 hsa-mir-4741 hsa-mir-1278 hsa-mir-96 hsa-mir-765 hsa-mir-6124 hsa-mir-621 hsa-mir-1181 hsa-mir-3064 hsa-mir-1273d hsa-mir-4526 hsa-mir-4771-2 hsa-mir-574 hsa-mir-449a hsa-mir-20a hsa-mir-6781 hsa-mir-659 hsa-mir-4666a hsa-mir-7853 hsa-mir-6509 hsa-mir-484 hsa-mir-8075 hsa-mir-365a hsa-mir-3162
hsa-mir-4263 hsa-mir-148b hsa-mir-6766 hsa-mir-6861 hsa-mir-6828 hsa-mir-648 hsa-mir-1293 hsa-mir-3671 hsa-mir-19b-1 hsa-mir-559 hsa-mir-6783 hsa-mir-6769b hsa-mir-6732 hsa-mir-5690 hsa-mir-7974 hsa-mir-340 hsa-mir-1254-1 hsa-mir-2467 hsa-mir-3609 hsa-mir-6865 hsa-mir-2277 hsa-mir-3616 hsa-mir-4639 hsa-let-7i hsa-mir-5706
hsa-mir-6800 hsa-mir-637 hsa-mir-611 hsa-mir-8085 hsa-mir-5787 hsa-mir-608 hsa-mir-3132 hsa-mir-4470 hsa-mir-5191 hsa-mir-424 hsa-mir-3115 hsa-mir-6832 hsa-mir-449b hsa-mir-4721 hsa-mir-5585 hsa-mir-548k hsa-mir-617 hsa-let-7e hsa-mir-4749 hsa-mir-2861 hsa-mir-4795 hsa-mir-582 hsa-mir-1182 hsa-mir-4667 hsa-mir-579
hsa-mir-6880 hsa-mir-3179-4 hsa-mir-16-2 hsa-mir-576 hsa-mir-4506 hsa-mir-5010 hsa-mir-6775 hsa-mir-3116-1 hsa-mir-3688-2 hsa-mir-5581 hsa-mir-188 hsa-mir-550a-3 hsa-mir-6820 hsa-mir-6084 hsa-mir-3621 hsa-mir-4254 hsa-mir-625 hsa-mir-1238 hsa-mir-3662 hsa-mir-1287 hsa-mir-664b hsa-mir-5009 hsa-mir-3179-1 hsa-mir-6738 hsa-mir-7113
hsa-mir-3176 hsa-mir-6859-3 hsa-mir-3121 hsa-mir-125b-2 hsa-mir-501 hsa-mir-556 hsa-mir-6882 hsa-mir-324 hsa-mir-4738 hsa-mir-3613 hsa-mir-3680-2 hsa-mir-6838 hsa-mir-660 hsa-mir-196a-2 hsa-mir-148a hsa-mir-761 hsa-mir-1302-5 hsa-mir-1273f hsa-mir-6795 hsa-mir-4781 hsa-mir-4725 hsa-mir-550a-1 hsa-mir-875 hsa-mir-1302-11 hsa-mir-6854
hsa-mir-19a hsa-mir-636 hsa-mir-6791 hsa-mir-1204 hsa-mir-4323 hsa-mir-4733 hsa-mir-6755 hsa-mir-5695 hsa-mir-4651 hsa-mir-5582 hsa-mir-4647 hsa-mir-5682 hsa-mir-125a hsa-mir-4292 hsa-mir-876 hsa-mir-1286 hsa-mir-219a-2 hsa-mir-1304 hsa-mir-4793 hsa-mir-4774 hsa-mir-4634 hsa-mir-6818 hsa-mir-1227 hsa-mir-548aq hsa-mir-7705
hsa-mir-4641 hsa-mir-4633 hsa-mir-378g hsa-mir-626 hsa-mir-7854 hsa-mir-3909 hsa-mir-500a hsa-mir-4642 hsa-mir-4762 hsa-mir-6512 hsa-mir-3177 hsa-mir-6812 hsa-mir-3125 hsa-mir-6717 hsa-mir-4315-2 hsa-mir-214 hsa-mir-30b hsa-mir-3916 hsa-mir-1231 hsa-mir-589 hsa-mir-126 hsa-mir-6862-2 hsa-mir-6860 hsa-mir-4804 hsa-mir-4720
hsa-mir-3131 hsa-mir-3973 hsa-mir-7152 hsa-mir-591 hsa-mir-6799 hsa-mir-6733 hsa-mir-339 hsa-mir-3130-2 hsa-mir-3618 hsa-mir-3682 hsa-mir-5008 hsa-mir-3138 hsa-mir-1910 hsa-mir-365b hsa-mir-708 hsa-mir-103a-2 hsa-mir-4646 hsa-mir-3197 hsa-mir-1908 hsa-mir-4688 hsa-mir-1322 hsa-mir-26b hsa-mir-597 hsa-mir-1288 hsa-mir-8072
hsa-mir-3605 hsa-let-7f-2 hsa-mir-4308 hsa-mir-106b hsa-mir-7157 hsa-mir-6125 hsa-mir-6075 hsa-mir-4735 hsa-mir-6726 hsa-mir-4680 hsa-mir-3120 hsa-mir-4800 hsa-mir-6741 hsa-mir-6727 hsa-mir-4274 hsa-mir-3122 hsa-mir-578 hsa-mir-6885 hsa-mir-181d hsa-mir-4729 hsa-mir-320a hsa-mir-1277 hsa-mir-500b hsa-mir-5095 hsa-mir-548a-3
hsa-mir-6748 hsa-mir-548at hsa-mir-1284 hsa-mir-7706 hsa-mir-921 hsa-mir-4474 hsa-mir-6784 hsa-mir-1178 hsa-mir-4671 hsa-mir-3164 hsa-mir-3140 hsa-mir-6778 hsa-mir-4479 hsa-mir-3620 hsa-mir-933 hsa-mir-3659 hsa-mir-4517 hsa-mir-7976 hsa-mir-7843 hsa-mir-4764 hsa-mir-4742 hsa-mir-5189 hsa-mir-33a hsa-mir-4769 hsa-mir-6780b
hsa-mir-378e hsa-mir-4457 hsa-mir-6806 hsa-mir-3656 hsa-mir-3942 hsa-mir-30c-2 hsa-mir-4765 hsa-mir-193a hsa-mir-6839 hsa-mir-676 hsa-mir-6855 hsa-mir-638 hsa-mir-6771 hsa-mir-502 hsa-mir-922 hsa-mir-504 hsa-mir-6765 hsa-mir-6836 hsa-mir-1224 hsa-mir-362 hsa-mir-3191 hsa-mir-5697 hsa-mir-6826 hsa-mir-623 hsa-mir-107
hsa-mir-346 hsa-mir-647 hsa-mir-4312 hsa-mir-4653 hsa-mir-548an hsa-mir-6852 hsa-mir-4673 hsa-mir-4427 hsa-mir-6504 hsa-mir-5094 hsa-mir-488 hsa-mir-1305 hsa-mir-7161 hsa-mir-17 hsa-mir-6853 hsa-mir-569 hsa-mir-5089 hsa-mir-5001 hsa-mir-3667 hsa-mir-4503 hsa-mir-6894 hsa-mir-593 hsa-mir-1294 hsa-mir-3174 hsa-mir-4676
hsa-mir-3150a hsa-mir-663a hsa-mir-3691 hsa-mir-614 hsa-mir-6515 hsa-mir-4787 hsa-mir-7108 hsa-mir-6770-3 hsa-mir-6889 hsa-mir-6833 hsa-mir-641 hsa-mir-6877 hsa-mir-6823 hsa-mir-6824 hsa-mir-98 hsa-mir-7106 hsa-mir-4420 hsa-mir-7641-2 hsa-mir-600 hsa-mir-3163 hsa-mir-4755 hsa-mir-6786 hsa-mir-153-2 hsa-mir-6762 hsa-mir-548c
hsa-mir-4706 hsa-mir-23c hsa-mir-3136 hsa-mir-6868 hsa-mir-7109 hsa-mir-1243 hsa-mir-1183 hsa-mir-4648 hsa-mir-6827 hsa-mir-4745 hsa-mir-6891 hsa-mir-6723 hsa-mir-6511a-1 hsa-mir-6893 hsa-mir-548e hsa-mir-452 hsa-mir-6747 hsa-mir-6508 hsa-mir-940 hsa-mir-3912 hsa-mir-4434 hsa-mir-3165 hsa-mir-6881 hsa-mir-4728 hsa-mir-6804
hsa-mir-27a hsa-mir-4713 hsa-mir-28 hsa-mir-1290 hsa-mir-6511b-2 hsa-mir-1976 hsa-mir-218-1 hsa-mir-3202-1 hsa-mir-8077 hsa-mir-1302-4 hsa-mir-8063 hsa-mir-877 hsa-mir-6798 hsa-mir-4748 hsa-mir-4435-2 hsa-mir-4635 hsa-mir-1180 hsa-mir-4449 hsa-mir-4766 hsa-mir-6850 hsa-mir-5586 hsa-mir-4511 hsa-mir-1306 hsa-mir-7844 hsa-mir-6734
hsa-mir-4473 hsa-mir-1285-1 hsa-mir-3175 hsa-mir-5572 hsa-mir-4306 hsa-mir-571 hsa-mir-1296 hsa-mir-6862-1 hsa-mir-4695 hsa-mir-6825 hsa-mir-26a-2 hsa-mir-555 hsa-let-7c hsa-mir-4649 hsa-mir-6831 hsa-mir-1236 hsa-mir-1237 hsa-mir-1273c hsa-mir-1250 hsa-mir-3922 hsa-mir-548au hsa-mir-616 hsa-mir-4775 hsa-mir-3134 hsa-mir-4453
hsa-mir-6869 hsa-mir-4698 hsa-mir-4644 hsa-mir-548o-2 hsa-mir-4320 hsa-mir-6770-1 hsa-mir-24-1 hsa-mir-4296 hsa-mir-3690-1 hsa-mir-6773 hsa-mir-551b hsa-mir-4744 hsa-mir-6870 hsa-mir-3615 hsa-mir-664a hsa-mir-551a hsa-mir-423 hsa-mir-6805 hsa-mir-4448 hsa-mir-140 hsa-mir-592 hsa-mir-4730 hsa-mir-6721 hsa-mir-210 hsa-mir-3158-1
hsa-mir-580 hsa-mir-18a hsa-mir-1249 hsa-mir-6793 hsa-mir-3198-1 hsa-mir-769 hsa-mir-4422 hsa-mir-4777 hsa-mir-5588 hsa-mir-191 hsa-mir-6081 hsa-mir-583 hsa-mir-3155a hsa-mir-873 hsa-mir-155 hsa-mir-3189 hsa-mir-4768 hsa-mir-6780a hsa-mir-588 hsa-mir-4257 hsa-mir-454 hsa-mir-30e hsa-mir-624 hsa-mir-3192 hsa-mir-21
hsa-mir-609 hsa-mir-24-2 hsa-mir-548h-3 hsa-mir-542 hsa-mir-3181 hsa-mir-6777 hsa-mir-6772 hsa-mir-3178 hsa-mir-6830 hsa-mir-4512 hsa-mir-744 hsa-mir-548ag-2 hsa-mir-6892 hsa-mir-943 hsa-mir-3917 hsa-mir-4500 hsa-mir-135b hsa-mir-7847 hsa-mir-15b hsa-mir-661 hsa-mir-7110 hsa-mir-130b hsa-mir-4681 hsa-mir-3684 hsa-mir-4258
hsa-mir-6787 hsa-mir-8057 hsa-mir-6739 hsa-mir-6514 hsa-mir-643 hsa-mir-612 hsa-mir-1229 hsa-mir-567 hsa-mir-1301 hsa-mir-7107 hsa-mir-6856 hsa-mir-30c-1 hsa-let-7g hsa-mir-330 hsa-mir-548f-2 hsa-mir-6846 hsa-mir-3614 hsa-mir-3142 hsa-mir-646 hsa-mir-3975 hsa-mir-3200 hsa-mir-6746 hsa-mir-941-1 hsa-mir-4784 hsa-mir-1244-1
hsa-mir-3126 hsa-mir-6792 hsa-mir-6842 hsa-mir-3193 hsa-mir-6816 hsa-mir-3139 hsa-mir-3154 hsa-mir-941-2 hsa-mir-4485 hsa-mir-3198-2 hsa-mir-505 hsa-mir-548l hsa-mir-5687 hsa-let-7f-1 hsa-mir-147b hsa-mir-6767 hsa-mir-650 hsa-mir-548ac hsa-mir-199b hsa-mir-6751 hsa-mir-92b hsa-mir-766 hsa-mir-3127 hsa-mir-6819 hsa-mir-150
hsa-mir-101-2 hsa-mir-5579 hsa-mir-95 hsa-mir-760 hsa-mir-6801 hsa-mir-6840 hsa-mir-3926-1 hsa-mir-185 hsa-mir-618 hsa-mir-6730 hsa-mir-4424 hsa-mir-92a-1 hsa-mir-4665 hsa-mir-1343 hsa-mir-6761 hsa-mir-4640 hsa-mir-3610 hsa-let-7a-1 hsa-mir-4750 hsa-mir-3680-1 hsa-mir-224 hsa-mir-4435-1 hsa-mir-1267 hsa-mir-6849 hsa-mir-142
hsa-mir-7-1 hsa-mir-6731 hsa-mir-378j hsa-mir-5688 hsa-mir-4317 hsa-mir-2276 hsa-mir-4701 hsa-mir-320b-2 hsa-mir-4326 hsa-mir-6844 hsa-mir-1262 hsa-mir-6817 hsa-mir-1281 hsa-mir-4519 hsa-mir-550a-2 hsa-mir-4458 hsa-mir-566 hsa-mir-5192 hsa-mir-4668 hsa-mir-1200 hsa-mir-5193 hsa-mir-6810 hsa-mir-4489 hsa-mir-6079 hsa-mir-6808
hsa-mir-1537 hsa-mir-5190 hsa-mir-4999 hsa-mir-4659a hsa-mir-941-3 hsa-mir-6763 hsa-mir-1233-1 hsa-mir-6829 hsa-mir-558 hsa-mir-3960 hsa-mir-33b hsa-mir-5090 hsa-mir-6848 hsa-mir-6749 hsa-mir-29b-2 hsa-mir-6837 hsa-mir-3657 hsa-mir-101-1 hsa-mir-554 hsa-mir-4632 hsa-mir-4329 hsa-mir-4499 hsa-mir-1272 hsa-mir-1255a hsa-mir-6815
hsa-mir-1266 hsa-mir-6752 hsa-mir-6511b-1 hsa-mir-6754 hsa-mir-4684 hsa-mir-6858 hsa-mir-3146 hsa-mir-7111 hsa-mir-3652 hsa-mir-7160 hsa-mir-5003 hsa-mir-6759 hsa-mir-4786 hsa-mir-3607 hsa-mir-4803 hsa-mir-1203 hsa-mir-1255b-2 hsa-mir-5196 hsa-mir-5194 hsa-mir-1226 hsa-mir-4758 hsa-mir-153-1 hsa-mir-3611 hsa-mir-1909 hsa-mir-4715
hsa-mir-671 hsa-mir-4658 hsa-mir-4469 hsa-mir-937 hsa-mir-1233-2 hsa-mir-4709 hsa-mir-3183 hsa-mir-4687 hsa-mir-4445 hsa-mir-3651 hsa-mir-4761 hsa-mir-1291 hsa-mir-4690 hsa-mir-6753 hsa-mir-183 hsa-mir-6807 hsa-mir-3907 hsa-mir-6070 hsa-mir-1303 hsa-mir-7856 hsa-mir-342 hsa-mir-4451 hsa-mir-4696 hsa-mir-5006 hsa-mir-6737
hsa-mir-6834 hsa-mir-3944 hsa-mir-658 hsa-mir-491 hsa-mir-5587 hsa-mir-3655 hsa-mir-3194 hsa-mir-4534 hsa-mir-2110 hsa-mir-6851 hsa-mir-450b hsa-mir-4743 hsa-mir-532 hsa-mir-8082 hsa-mir-103a-1 hsa-mir-586 hsa-mir-6729 hsa-mir-128-1 hsa-mir-2278 hsa-mir-6867 hsa-mir-4664 hsa-mir-6875 hsa-mir-577 hsa-mir-7703 hsa-mir-4700
hsa-mir-99a hsa-mir-6866 hsa-mir-151a hsa-mir-762 hsa-mir-4467 hsa-mir-3653 hsa-mir-1289-1 hsa-mir-32 hsa-mir-1825 hsa-mir-6857 hsa-mir-939 hsa-mir-2355 hsa-mir-1273g hsa-mir-620 hsa-mir-99b hsa-mir-1253 hsa-mir-27b hsa-mir-198 hsa-mir-1276 hsa-mir-4441 hsa-mir-4438 hsa-mir-3153 hsa-mir-6835 hsa-mir-3160-1 hsa-mir-335
hsa-mir-4637 hsa-mir-6883 hsa-mir-146a hsa-mir-3692 hsa-mir-3658 hsa-mir-1539 hsa-mir-4525 hsa-mir-3654 hsa-mir-6776 hsa-mir-590 hsa-mir-6750 hsa-mir-630 hsa-mir-3935 hsa-mir-8086 hsa-mir-581 hsa-mir-2909 hsa-mir-6859-1 hsa-mir-1268b hsa-mir-30a hsa-mir-29c hsa-mir-4654 hsa-mir-186 hsa-mir-3171 hsa-mir-4727 hsa-mir-8064
hsa-mir-1307 hsa-mir-3152 hsa-mir-455 hsa-mir-6756 hsa-mir-887 hsa-mir-3133 hsa-mir-4452 hsa-mir-548s hsa-mir-4714 hsa-mir-6864 hsa-mir-1248 hsa-mir-562 hsa-mir-3936 hsa-mir-187 hsa-mir-203a hsa-mir-4726 hsa-mir-628 hsa-mir-4533 hsa-mir-4518 hsa-mir-6871 hsa-mir-4315-1 hsa-mir-3677 hsa-mir-31 hsa-mir-4779 hsa-mir-301b
hsa-mir-6802 hsa-mir-4476 hsa-mir-634 hsa-mir-4498 hsa-mir-6876 hsa-mir-601 hsa-mir-6513 hsa-mir-4295 hsa-mir-1256 hsa-mir-6743 hsa-mir-6165 hsa-mir-15a hsa-mir-1271 hsa-mir-6516 hsa-mir-3939 hsa-mir-196a-1 hsa-mir-93 hsa-mir-4423 hsa-mir-640 hsa-mir-1252 hsa-mir-449c hsa-mir-6843 hsa-mir-4439 hsa-mir-503 hsa-mir-450a-2
hsa-mir-4447 hsa-mir-6742 hsa-mir-450a-1 hsa-mir-5092 hsa-mir-5088 hsa-mir-3170 hsa-mir-4707 hsa-mir-6736 hsa-mir-4663 hsa-mir-6502 hsa-mir-30d hsa-mir-6803 hsa-mir-129-1 hsa-mir-3173 hsa-mir-1915 hsa-mir-548ar hsa-mir-595 hsa-mir-378d-2 hsa-mir-4722 hsa-mir-6789 hsa-mir-4523 hsa-mir-4677 hsa-mir-4480 hsa-mir-4798 hsa-mir-7855
hsa-mir-6794 hsa-mir-7114 hsa-mir-6757 hsa-mir-149 hsa-mir-5096 hsa-mir-632 hsa-mir-6133 hsa-mir-1258 hsa-mir-6790 hsa-mir-4515 hsa-mir-23b hsa-mir-675 hsa-mir-4785 hsa-mir-375 hsa-mir-6132 hsa-mir-599 hsa-mir-6728 hsa-mir-548al hsa-mir-5047 hsa-mir-6888 hsa-mir-544b hsa-mir-4797 hsa-mir-575 hsa-mir-548b hsa-mir-8066
hsa-mir-3135a hsa-mir-6758 hsa-mir-4281 hsa-mir-6890 hsa-mir-4669 hsa-mir-6822 hsa-mir-16-1 hsa-mir-941-5 hsa-mir-548j hsa-mir-202 hsa-mir-326 hsa-mir-6764 hsa-mir-1914 hsa-mir-3157 hsa-mir-548aw hsa-mir-6501 hsa-mir-3151 hsa-mir-182 hsa-mir-1273h hsa-mir-4540 hsa-mir-6719 hsa-mir-3199-2 hsa-mir-22 hsa-mir-1469 hsa-mir-6774
hsa-mir-378a hsa-mir-652 hsa-mir-152 hsa-mir-619 hsa-mir-6895 hsa-mir-4482 hsa-mir-7851 hsa-mir-6814 hsa-mir-6779 hsa-mir-4440 hsa-mir-6847 hsa-mir-223 hsa-mir-3978 hsa-mir-6735 hsa-mir-3137
